Disease: autosomal recessive distal hereditary motor neuronopathy 2
Species: Xenopus tropicalis
Database: Alliance of Genome Resources disease annotations
Description: A spinal muscular atrophy characterized by autosomal recessive inheritance of distal muscle weakness and muscle wasting primarily affecting the upper and lower limbswith onset typically in the first decade of life that has material basis in homozygous mutation in the SIGMAR1 gene on chromosome 9p13.
Identifier: DOID:0111065
Synonyms: autosomal recessive distal spinal muscular atrophy 2; dHMNJ; distal hereditary motor neuronopathy, Jerash type; distal hereditary motor neuropathy, autosomal recessive 2; distal hereditary motor neuropathy, Jerash type; distal motor neuropathy, Jerash type
Parent terms: is a autosomal recessive distal hereditary motor neuronopathy
Evidence codes: IEA electronic annotation

Associated genes (1):
- sigmar1 (sigma non-opioid intracellular receptor 1): implicated via orthology, IEA based on SIGMAR1 (Hsa)
